cerebral cavernous malformation
Xenopus laevis, Alliance of Genome Resources disease annotations

A cerebrovascular disease that is characterized by dilated blood-filled capillaries lacking structural support.

Identifier: DOID:0060669
Synonyms: brain cavernous hemangioma; brain cavernous hemangiomas; CAM; Cavernous Angioma, Central Nervous System; Cavernous Angiomatous Malformation; cavernous angiomatous malformations
Parent terms: is a cavernous hemangioma; is a central nervous system hemangioma; is a cerebrovascular disease; is a Central Nervous System Vascular Malformations
Child terms with annotated genes: Familial Cerebral Cavernous Malformation (6)
Evidence codes: IEA electronic annotation

Associated genes (14):
- map3k3.S (mitogen-activated protein kinase kinase kinase 3 S homeolog): implicated via orthology, IEA based on MAP3K3 (Hsa)
- pten.L (phosphatase and tensin homolog L homeolog): marker via orthology, IEA based on PTEN (Hsa)
- map3k22.S (mitogen-activated protein kinase kinase kinase 22 S homeolog): implicated via orthology, IEA based on MAP3K3 (Hsa)
- ace.L (angiotensin I converting enzyme L homeolog): implicated via orthology, IEA based on ACE (Hsa)
- krit1.L (KRIT1, ankyrin repeat containing L homeolog): implicated via orthology, IEA based on KRIT1 (Hsa)
- kdr.S (kinase insert domain receptor S homeolog): marker via orthology, IEA based on KDR (Hsa)
- pten.S (phosphatase and tensin homolog S homeolog): marker via orthology, IEA based on PTEN (Hsa)
- pik3ca.L (phosphatidylinositol-4,5-bisphosphate 3-kinase catalytic subunit alpha L homeolog): implicated via orthology, IEA based on PIK3CA (Hsa)
- kdr.L (kinase insert domain receptor L homeolog): marker via orthology, IEA based on KDR (Hsa)
- flt1.S (fms-related tyrosine kinase 1 S homeolog): marker via orthology, IEA based on FLT1 (Hsa)
- pik3ca.S (phosphatidylinositol-4,5-bisphosphate 3-kinase catalytic subunit alpha S homeolog): implicated via orthology, IEA based on PIK3CA (Hsa)
- map3k22.L (mitogen-activated protein kinase kinase kinase 22 L homeolog): implicated via orthology, IEA based on MAP3K3 (Hsa)
- flt1.L (fms-related tyrosine kinase 1 L homeolog): marker via orthology, IEA based on FLT1 (Hsa)
- map3k3.L (mitogen-activated protein kinase kinase kinase 3 L homeolog): implicated via orthology, IEA based on MAP3K3 (Hsa)

Further genes annotated to more specific terms (5):
- ccm2.S (CCM2 scaffold protein S homeolog)
- ccm2.L (CCM2 scaffold protein L homeolog)
- pdcd10.L (programmed cell death 10 L homeolog)
- ptgis.L (prostaglandin I2 (prostacyclin) synthase L homeolog)
- pdcd10.S (programmed cell death 10 S homeolog)
